GO term: double-stranded RNA adenosine deaminase activity
Species: Drosophila melanogaster
Database: Gene Ontology annotations
Description: Catalysis of the reaction: adenosine + H2O = inosine + NH4+, in a double-stranded RNA molecule.
Identifier: GO:0003726
Parent terms: is a deaminase activity
Aspect: molecular function
Evidence codes: IBA biological aspect of ancestor; IDA direct assay; IEA electronic annotation; IMP mutant phenotype

Genes annotated directly (2):
- Adar (Adenosine deaminase acting on RNA): enables, IDA PMID:10917596; IMP PMID:24561617; IMP PMID:32221286; IEA; 1 more
- Adat1 (Adenosine deaminase, tRNA-specific 1): enables, IBA
